Gene list: LN235
Species: Homo sapiens
Database: Harmonizome dataset CCLE Cell Line Gene Expression Profiles
Description: Human glioblastoma cell line. (BRENDA Tissue and Enzyme Source Ontology, BTO_0004448)
Set type: cell line
Association: gene-cell line associations by differential expression of gene across cell lines
Measurement: gene expression by microarray

High expression (259):
TGOLN2, SCRG1, GABRB1, SNAI1, LOC100506272, NPBWR1, PDZRN3, FRZB, ANGPT2, ELMOD3, TCF19, SAP30, LOC285095, CRYAB, MARCHF10, SAMTOR, SFRP2, VKORC1, CNPY4, CHST14, PRR16, EPHA3, GSN, SSR4P1, FAT4,
DMRTA2, P3H3, GOLIM4, SLC5A3, ZP1, PRRX1, MIRLET7BHG, BGN, RNF175, C9orf50, ZNF469, RHBDD3, CELA1, EHBP1, PCDH10, CDO1, DDX3Y, APLN, KIF13B, COL8A2, METRN, PCDH20, DNAJB11, KHDRBS3, FAM20C,
GYS1, RHOC, LAMP2, PPFIA4, ABCA13, NFIX, LOC100505710, C22orf23, ROM1, P4HA1, ZNF446, SEPTIN4, PTX3, GRIA3, LOC148696, ZBTB7C-AS2, UPRT, ZSWIM8, KIAA2013, FRMD5, UNC5C, UROC1, TBX15, CA9, HSD17B3,
NDP, TMED1, GEM, PIGY, AHDC1, ARL13B, DIXDC1, COL11A1, SOBP, NXPH3, TTTY15, HAS2, ZNF587, GAPVD1, IGLV9-49, SLC9A6, SHISA4, GGCX, LINC02875, A2M, SNX18, COL14A1, ID3, SHOX2, YY2,
SLC27A1, MOGAT2, HTR2A, ATP6V1G3, ISY1, ARSJ, PHLPP2, RAP2C, NLGN4Y, MUL1, TNC, OR10C1, MFF, LOC100506834, NAT14, SRPX2, DYNLL2, SOX9, IER5L, PRSS53, CSH1, HIF1A, DOCK7, IFITM10, CDK20,
BPNT2, PLXND1, CEND1, PGK1, TBC1D26, TPI1, BACE1, PPIF, ARSA, INAFM1, CELA3A, TMEM250, UBFD1, ARL10, FOXG1, EVA1A, ARLN, NACAD, PCDHB14, NACC2, TXNDC15, RNF150, POFUT4, SKI, EOLA2,
B3GNT9, SLC38A12, B3GALT6, TPST1, CNN3, RGS3, C8orf58, BAZ1B, TOR1A, TMEM43, SLC35B2, COL1A2, ZBTB20, LYNX1, FUT5, SLC2A4, KRABD4, ZNF304, MAGED1, FABP7, GALR3, ADM2, LDHC, PTN, AMH,
SSR2, RSPO2, TEX2, GCNT1, SPEG, ABCF3, MGP, CCDC88A, PCYT1B, GOLGA2, C1GALT1C1, HS3ST3A1, ARHGAP31, SEM1, JUN, SCUBE3, THY1, TCN1, LOC100131691, SLC6A8, MAGEB18, FAM47C, PLPP1, MAN1B1, ZHX3,
DRD2, NLGN1, WFDC8, UCK1, SLC39A7, PRELP, ATP6AP2, MFSD6L, MAP7D1, KIAA1755, MTCH1, LOXL3, LOC646903, FREM3, SLC38A3, C5orf46, LCNL1, RRAGB, ATP10D, RASAL2, FGFRL1, EDIL3, LOC100133039, MSTN, RAB11FIP3,
C1orf122, TMED3, PRR34, HYAL2, DAND5, MRPL55, PCDHGC3, IFT80, DZIP1L, PDGFRL, SCUBE1, NIM1K, TLN2, TEF, RASL12, CX3CL1, EID1, NXNL1, CHN1, MYLK, TMEM39A, ARF5, OR7A17, POSTN, BTBD3,
MBLAC1, REG1B, SOD3, PDK3, CASKIN2, SLC22A31, MGAT5B, LMLN, CFAP47

Low expression (452):
SPATA8, LRRC72, CDKL1, RAB3IL1, KBTBD12, AK9, RPP38, TRIM78P, C6, NEUROD6, OR2K2, LOC100130428, PTEN, DNAH3, CLEC4E, SLC35D4, LCT, IRF8, THRSP, FGF10, TSGA13, ASXL2, PRKCZ, LATS1, VPS33A,
OR7A5, ITIH2, KCNU1, GUSBP1, IL23R, MEP1B, CNNM3, PWRN2, EQTN, MNX1, CCDC148, CTAGE1, GRHL3, TRAV40, METTL21EP, LOC100130331, ITM2A, MRPL30, OR5P2, LINC01148, CARD9, CYP3A5, KRTAP9-9, KRABD1-AS1, SERPINA2,
TOP6BL, ZNF169, CATSPERG, HSD17B8, KRT12, KRTAP4-4, C4orf17, IL36B, GAST, LOC286149, CERS3, SIPA1, NOPCHAP1, BHLHE22, FOXP4, LOC441601, GBP6, TRIM69, DCLRE1C, REM2, STAU2, C17orf67, CYP4F12, ZYG11A, SERPINB11,
TRIM67, ZDHHC11, OSGIN2, ATP2A2, ASIC3, LOC100506725, SCARA5, NOP14-AS1, TMEM95, CCNT1, RCCD1, CYP2A13, TFAP4, KCNK17, TYW5, YBX2, LMTK1, FAM43A, EYS, LOC100506122, SCN4B, MARCHF7, MS4A1, LOC100506331, DNAJC9-AS1,
METTL8, CYBA, SPAM1, HSF5, CYYR1, FIZ1, CABS1, OR5AK4P, ZNF142, TCHH, ZNF512, SLC17A2, TRAV20, CNR2, RNF122, NOP58, ELSPBP1, NPVF, TEX38, MAGEB2, WDR43, LOC441025, PEG3, CER1, CYLC2,
CRMA, KLF17, C6orf58, SLC46A2, SLC7A13, LINC00486, LIPT1, AMPH, RNF149, AKR1E2, WDSUB1, CCRL2, PRKAB1, AGXT2, RP1L1, BHMT, NUDT13, NTS, TOP3B, GPR82, DEFB125, ARL5B, KBTBD3, RYR1, TAC1,
TNFRSF11B, MYLK3, UBIAD1, ATE1, CPM, MNDA, SELE, CD96, C10orf55, ATP5F1C, NFIA, POLR1B, GKN1, ZIC3, MEIG1, CHRNA10, VWA8, NYNRIN, SPSB4, KCND2, TTLL12, LOC100652931, CXCL3, CCDC198, P2RY14,
TTLL13, C8orf44, MRPS31, GNRHR, CSN1S1, ORC4, HTR1E, CCL25, KRT6B, LOC728084, TPP2, DLGAP2, S100A9, PUS1, BPIFA1, CCDC54, ATAD1, MTHFD2, LINC00051, EMILIN3, LRSAM1, FAM162B, SYT2, LOC388882, GCNT4,
PPIEL, NAV2-AS4, OR51E1, AGBL3, CPSF7, SPAG6, FARP2, RAB11FIP1, AFG1L, LOC339593, ADGRF4, LOC154872, KRTAP9-4, TSBP1, MTPAP, ADCY4, TTTY11, HNF1B, LOC151760, EYA2, SPCS2, TMEM125, BSN, OR51B5, CWC22,
GRM6, GABRA5, KRTAP4-9, TPH2, GSTA3, NPHS2, IL40, FOXB1, SIGLEC6, POC1B, PABPC3, ARL11, PLS1, DQX1, SNHG1, FCGR2B, TAS2R4, TRIM48, ESRG, STMN2, SCG3, PLA2G3, UQCC6, RPL31, FOXP1-IT1,
BCS1L, KLF11, SLC9A9, PLEK2, NOA1, GAB3, FMO6P, ASTN1, EXOSC10, OR5I1, FGD6, PPP1R21, TBX22, CES3, OR8B8, METTL5, SHE, GPATCH11, NET1, NSUN4, FLJ25758, C1orf159, SNRNP35, ADAD1, LOC283887,
CIAO1, GPR65, PLAGL2, SEMA4G, PHF10, CMYA5, RRP12, SF3B1, GDI2, PCDH15, FAM20A, NFKBID, ATP7B, RB1, PRMT5-AS1, ZNF195, EIF3M, IGSF11, CHST5, LOC100128164, MYO16, OR51B2, RPL32P3, PDCD2, RIMS2,
CNOT1, TRHR, LOC100507065, IRX2, ZNF607, ZNF317, PRDM10-DT, WFDC5, SNHG15, NRG4, OTX2-AS1, ELOA2, IL18RAP, RFPL3S, BOLL, CDC123, SPINT3, COQ5, ITGAM, CASP10, CBLN1, UQCC1, SPRR4, SLC18A2, TIPE2,
PDSS1, TSPO2, ALDOC, SLC39A4, LHFPL3, PPP1R27, LAIR2, FOXP1, SRFBP1, CASQ1, NR2C1, CYP7B1, LINC00320, WDR12, SLC34A2, NCF4, CEACAM3, LOC100130264, CARD18, RANBP3L, CSN3, ACVR2B, NUDT5, IGSF9B, FOXO4,
LOC100652824, SLC12A6, ARRB2, MRPL48, PATL2, ARHGEF7, TSACC, RPL14, MYOZ2, GCSAM, PGAM5, ISYNA1, ARL5A, EDA, CDK8, GREB1L, CSF2RB, AGO2, PHOSPHO2, BLNK, ANKRD49, UBC, ITPK1, PLD5, KRTAP17-1,
FPR2, USP6NL, RFPL3, OR1D2, C1orf94, AP2A1, TEX36, STKLD1, NUP160, TMCO5A, SPATA2L, AAAS, CAPN1, HECTD4, IBA57, WT1-AS, RIOX1, BPIFA4P, MIPOL1, TCEANC2, LAX1, USP43, LINC01555, LTA4H, MRPL49,
TDRD1, LOC729296, MRPL19, FBXL2, TEX41, ZC2HC1B, SLC14A2, LINC00550, CLCA4, ECHDC3, BANF1, LINC00488, TIMCC, MS4A6A, IRX4, SLC5A6, SNX31, ADAM3A, SNORC, SLC2A9, PABPC4, DPH7, ANAPC15, APBA2, TNFSF11,
ZFP2, MYH2, LOC100505985, RFPL2, PARP11, H2AC15, LINC01587, CCR7, PPP4R3B, BCL11B, TM7SF2, FLJ13224, SYCP3, BTBD16, SOST, MAPKAPK5, PRMT3, CNTNAP5, RELB, LOC100130872, DEUP1, FLJ31104, TRMT1, ZCCHC8, GFM2,
DLGAP1, ERMP1
